Set: PMC6084392-oncotarget-09-30253-s006.xls-geneset1-TF-miRNA-net-NRL NRL
Species: Homo sapiens
Database: Enrichr library Rummagene transcription factors
Study: PMC6084392
Set type: gene sets mined from supplementary tables of open-access papers
Resource: https://rummagene.com/

Genes (38):
- GPR65 (G protein-coupled receptor 65)
- ENTHD1 (ENTH domain containing 1)
- HOXB13 (homeobox B13)
- B3GNT6 (UDP-GlcNAc:betaGal beta-1,3-N-acetylglucosaminyltransferase 6)
- POPDC3 (popeye domain cAMP effector 3)
- GIP (gastric inhibitory polypeptide)
- POU2F3 (POU class 2 homeobox 3)
- ABCC6 (ATP binding cassette subfamily C member 6)
- LECT2 (leukocyte cell derived chemotaxin 2)
- SFRP2 (secreted frizzled related protein 2)
- BLNK (B cell linker)
- MESP1 (mesoderm posterior bHLH transcription factor 1)
- GKN2 (gastrokine 2)
- COL24A1 (collagen type XXIV alpha 1 chain)
- STAC (SH3 and cysteine rich domain)
- SLC7A10 (solute carrier family 7 member 10)
- RGS8 (regulator of G protein signaling 8)
- MCF2 (MCF.2 cell line derived transforming sequence)
- TGM6 (transglutaminase 6)
- HOXD1 (homeobox D1)
- KRT73 (keratin 73)
- AMPD1 (adenosine monophosphate deaminase 1)
- SIX2 (SIX homeobox 2)
- CLCN1 (chloride voltage-gated channel 1)
- LMO3 (LIM domain only 3)
- KCTD16 (potassium channel tetramerization domain containing 16)
- HTR3B (5-hydroxytryptamine receptor 3B)
- TSGA13 (testis specific 13)
- NRL (neural retina leucine zipper)
- SPATA4 (spermatogenesis associated 4)
- CLEC7A (C-type lectin domain containing 7A)
- APOBEC4 (apolipoprotein B mRNA editing enzyme catalytic polypeptide like 4)
- TNMD (tenomodulin)
- HOXA11 (homeobox A11)
- GRM3 (glutamate metabotropic receptor 3)
- KRT85 (keratin 85)
- GARIN1B (golgi associated RAB2 interactor 1B)
- SUCNR1 (succinate receptor 1)
